# branched-chain amino acid catabolic process

Organism: Gallus gallus
Source: Gene Ontology annotations
Aspect: biological process
Evidence codes: IBA biological aspect of ancestor; IEA electronic annotation

The chemical reactions and pathways resulting in the breakdown of amino acids containing a branched carbon skeleton, comprising isoleucine, leucine and valine.

Genes annotated directly (5):
- BCKDHB (branched chain keto acid dehydrogenase E1 subunit beta): involved in, IBA; IEA
- BCKDHA (branched chain keto acid dehydrogenase E1, alpha polypeptide): involved in, IBA; IEA
- PPM1K (protein phosphatase, Mg2+/Mn2+ dependent 1K): involved in, IEA
- DLD (dihydrolipoamide dehydrogenase): involved in, IEA
- DBT (dihydrolipoamide branched chain transacylase E2): involved in, IEA

Further genes annotated to more specific terms (13):
MCCC2, IVD, ECHS1, HIBCH, ACAT1, AUH, MCCC2L, ALDH6A1, ACADSB, HIBADH, MCCC1, BCAT1, HMGCL

Identifier: GO:0009083
Synonyms: branched chain family amino acid breakdown; branched chain family amino acid catabolic process; branched chain family amino acid catabolism; branched chain family amino acid degradation
Parent terms: is a amino acid catabolic process; is a branched-chain amino acid metabolic process; is a carboxylic acid catabolic process
Child terms with annotated genes: L-isoleucine catabolic process (5); L-leucine catabolic process (9); L-valine catabolic process (7); branched-chain alpha-keto acid decarboxylation to branched-chain acyl-CoA (4)
